Organism: Homo sapiens
Source: Gene Ontology annotations
Aspect: molecular function
Evidence codes: IBA biological aspect of ancestor; IDA direct assay; IEA electronic annotation; ISS sequence or structural similarity; NAS non-traceable author statement

Genes annotated directly (4):
- CHRNE: enables, IEA
- GABRB1: enables, IEA
- GRIN3B: enables, ISS
- P2RY11: enables, IDA PMID:18048695; IEA; IBA

Genes annotated directly: enables, IBA (16):
- HTR1A
- HTR6
- HTR1F
- HRH3
- HTR1B
- HTR2A
- HTR5A
- HRH4
- HTR7
- HRH2
- HTR1D
- DRD4
- HTR2C
- HTR4
- HTR2B
- HTR1E

Complexes and other annotated entities (10):
- GABA-A receptor, alpha-5/beta-3 complex: enables, NAS PMID:30140029
- GABA-A receptor, alpha-6/beta-3/delta: enables, NAS PMID:28528665
- GABA-A receptor, alpha1-beta2-delta: enables, NAS PMID:19766404
- GABA-A receptor, alpha1-beta2-gamma2: enables, IDA PMID:29950725
- GABA-A receptor, alpha1-beta3 complex: enables, NAS PMID:35140402
- GABA-A receptor, alpha1-beta3-gamma2: enables, IDA PMID:30602789
- GABA-A receptor, alpha4-beta3-delta: enables, IDA PMID:35355020
- GABA-A receptor, alpha6-beta2-delta: enables, NAS PMID:28528665
- GABA-A receptor, beta3-delta complex: enables, NAS PMID:35355020
- GABA-B receptor complex: enables, IDA PMID:987231

Further genes annotated to more specific terms (78):
- ADRB1 (adrenoceptor beta 1)
- ANXA9 (annexin A9)
- CHRFAM7A (CHRNA7 (exons 5-10) and FAM7A (exons A-E) fusion)
- CHRM1
- CHRM2
- CHRM3
- CHRM4
- CHRM5
- CHRNA1
- CHRNA10
- CHRNA2
- CHRNA3
- CHRNA4
- CHRNA5
- CHRNA6
- CHRNA7
- CHRNA9
- CHRNB1
- CHRNB2
- CHRNB3
- CHRNB4
- CHRND
- CHRNG
- DRD1
- DRD2
- DRD3
- DRD5
- GABBR1
- GABRA1
- GABRA2
- GABRA3
- GABRA4
- GABRA5
- GABRA6
- GABRB2
- GABRB3
- GABRD
- GABRE
- GABRG1
- GABRG2
- GABRG3
- GABRP
- GABRQ
- GABRR1
- GABRR2
- GABRR3
- GLRA1
- GLRA2
- GLRA3
- GLRB
- GPR158
- GRIA1
- GRIA2
- GRIA3
- GRIA4
- GRID1
- GRID2
- GRIK1
- GRIK2
- GRIK3
- GRIK4
- GRIK5
- GRIN1
- GRIN2A
- GRIN2B
- GRIN2C
- GRIN2D
- GRIN3A
- GRM1
- HTR3A
- HTR3B
- HTR3C
- HTR3D
- HTR3E
- KCTD12 (potassium channel tetramerization domain containing 12)
- KCTD16 (potassium channel tetramerization domain containing 16)
- KCTD8 (potassium channel tetramerization domain containing 8)
- TSPO (translocator protein)

GO term: neurotransmitter receptor activity
Combining with a neurotransmitter and transmitting the signal to initiate a change in cell activity.
Identifier: GO:0030594
Parent terms: is a signaling receptor activity
Child terms with annotated genes: benzodiazepine receptor activity (6); transmitter-gated channel activity (63); postsynaptic neurotransmitter receptor activity (28); G protein-coupled neurotransmitter receptor activity (13)
